# HDAC1 (Histone deacetylase 1)

Organism: Drosophila melanogaster
Source: TFLink, small- and large-scale evidence

Targets (46):
- ckn (caskin)
- Det (Deterin)
- CG11076 (uncharacterized protein)
- CG33977-RA
- apolpp (apolipophorin)
- m-cup (mann-cup)
- ATPsynbeta (ATP synthase, beta subunit)
- CG33941 (uncharacterized protein)
- Git (G protein-coupled receptor kinase interacting ArfGAP)
- SerRS (Seryl-tRNA synthetase)
- Hmu (Hemomucin)
- Kif3C (Kinesin family member 3C)
- gw (gawky)
- Cyp6a22 (Cytochrome P450 6a22)
- RpL7-like (Ribosomal protein L7-like)
- mav (maverick)
- puc (puckered)
- toy (twin of eyeless)
- fry (furry)
- PIG-N (Phosphatidylinositol glycan anchor biosynthesis class N)
- kuk-RB
- CG4080 (uncharacterized protein)
- JhI-21 (Juvenile hormone Inducible-21)
- Elp2 (Elongator complex protein 2)
- Dpm3 (Dolichyl-phosphate mannosyltransferase subunit 3)
- Den1 (Deneddylase 1)
- CG8204 (uncharacterized protein)
- CG11444 (uncharacterized protein)
- CG32017 (uncharacterized protein)
- CG17260 (uncharacterized protein)
- Dbp73D (Dead box protein 73D)
- Vamp7 (Vesicle-associated membrane protein 7)
- mGluR (metabotropic Glutamate Receptor)
- mRpL42 (mitochondrial ribosomal protein L42)
- Sf3a1 (Splicing factor 3a subunit 1)
- Sting (sting)
- Hmu-RA
- CG16717 (uncharacterized protein)
- CG34164 (uncharacterized protein)
- kuk (kugelkern)
- Hel25E (Helicase at 25E)
- myo (myoglianin)
- Lam (Lamin)
- Irc (Immune-regulated catalase)
- ci (cubitus interruptus)
- bigmax (bigmax)
